Organism: Homo sapiens
Source: Probes & Drugs

Targets (4):
- SMN1 (survival of motor neuron 1, telomeric): biochemical pActivity 5.25
- F2 (coagulation factor II, thrombin): biochemical pActivity 7.39
- MAPT (microtubule associated protein tau): biochemical pActivity 4.65
- HPGD (15-hydroxyprostaglandin dehydrogenase): biochemical pActivity 4.8

Compound: WAY-358744
